microRNA set: endosome transport via multivesicular body sorting pathway
Species: Homo sapiens
Database: miEAA, miRPathDB GO Biological process mature

microRNAs (6):
- hsa-miR-125b-5p
- hsa-miR-148a-3p
- hsa-miR-152-3p
- hsa-miR-181b-5p
- hsa-miR-181c-5p
- hsa-miR-34c-5p
